Amino Sugar Metabolism
Rattus norvegicus, PathWhiz, Enrichment Map gene sets

Identifier: PW000008
Note: members projected from human orthologs

Genes (15):
- Amdhd2 (amidohydrolase domain containing 2)
- Chit1 (chitinase 1)
- Cmas (cytidine monophosphate N-acetylneuraminic acid synthetase)
- Gfpt1 (glutamine fructose-6-phosphate transaminase 1)
- Gne (glucosamine (UDP-N-acetyl)-2-epimerase/N-acetylmannosamine kinase)
- Gnpnat1 (glucosamine-phosphate N-acetyltransferase 1)
- Hexa (hexosaminidase subunit alpha)
- Nagk (N-acetylglucosamine kinase)
- Nanp (N-acetylneuraminic acid phosphatase)
- Nans (N-acetylneuraminate synthase)
- Npl (N-acetylneuraminate pyruvate lyase)
- Pgm3 (phosphoglucomutase 3)
- Renbp (renin binding protein)
- Slc17a5 (solute carrier family 17 member 5)
- Uap1 (UDP-N-acetylglucosamine pyrophosphorylase 1)
